Organism: Mus musculus
Source: miEAA, GO Annotations indirect mature

microRNAs (33):
mmu-miR-136-5p mmu-miR-140-3p mmu-miR-140-5p mmu-miR-146a-3p mmu-miR-146a-5p mmu-miR-15a-5p mmu-miR-18a-5p mmu-miR-18b-5p mmu-miR-199a-3p mmu-miR-19b-3p mmu-miR-1a-3p mmu-miR-23b-3p mmu-miR-23b-5p mmu-miR-24-3p mmu-miR-27a-3p mmu-miR-27b-3p mmu-miR-291a-3p mmu-miR-294-5p mmu-miR-295-5p mmu-miR-30a-5p mmu-miR-30c-5p mmu-miR-324-3p mmu-miR-329-3p mmu-miR-340-5p mmu-miR-362-3p
mmu-miR-451a mmu-miR-466f-3p mmu-miR-466q mmu-miR-467f mmu-miR-497b mmu-miR-669c-3p mmu-miR-7a-5p mmu-miR-7b-5p

microRNA set: co-SMAD binding (GO:0070410)
